Organism: Homo sapiens
Source: Harmonizome dataset HMDB Metabolites of Enzymes
Set type: metabolite
Association: protein-metabolite associations by manual literature curation
Measurement: association by literature curation

Genes (108):
- AGK (acylglycerol kinase)
- AKAP13 (A-kinase anchoring protein 13)
- ARAF (A-Raf proto-oncogene, serine/threonine kinase)
- ARHGAP29 (Rho GTPase activating protein 29)
- ARHGAP45 (Rho GTPase activating protein 45)
- ARHGEF2 (Rho/Rac guanine nucleotide exchange factor 2)
- ARHGEF28 (Rho guanine nucleotide exchange factor 28)
- AWAT1 (acyl-CoA wax alcohol acyltransferase 1)
- AWAT2 (acyl-CoA wax alcohol acyltransferase 2)
- BRAF (B-Raf proto-oncogene, serine/threonine kinase)
- CDC42BPA (CDC42 binding protein kinase alpha)
- CDC42BPB (CDC42 binding protein kinase beta)
- CDC42BPG (CDC42 binding protein kinase gamma)
- CDIPT (CDP-diacylglycerol--inositol 3-phosphatidyltransferase)
- CDS1 (CDP-diacylglycerol synthase 1)
- CDS2 (CDP-diacylglycerol synthase 2)
- CEL (carboxyl ester lipase)
- CHPT1 (choline phosphotransferase 1)
- CIT (citron rho-interacting serine/threonine kinase)
- DAGLA (diacylglycerol lipase alpha)
- DAGLB (diacylglycerol lipase beta)
- DEF8 (differentially expressed in FDCP 8 homolog)
- DGAT1 (diacylglycerol O-acyltransferase 1)
- DGAT2 (diacylglycerol O-acyltransferase 2)
- DGAT2L6 (diacylglycerol O-acyltransferase 2 like 6)
- DGKA (diacylglycerol kinase alpha)
- DGKB (diacylglycerol kinase beta)
- DGKD (diacylglycerol kinase delta)
- DGKE (diacylglycerol kinase epsilon)
- DGKG (diacylglycerol kinase gamma)
- DGKH (diacylglycerol kinase eta)
- DGKI (diacylglycerol kinase iota)
- DGKK (diacylglycerol kinase kappa)
- DGKQ (diacylglycerol kinase theta)
- GAL3ST1 (galactose-3-O-sulfotransferase 1)
- GMIP (GEM interacting protein)
- KSR1 (kinase suppressor of ras 1)
- KSR2 (kinase suppressor of ras 2)
- LIPC (lipase C, hepatic type)
- LIPE (lipase E, hormone sensitive type)
- LIPF (lipase F, gastric type)
- LIPG (lipase G, endothelial type)
- LPL (lipoprotein lipase)
- MOGAT1 (monoacylglycerol O-acyltransferase 1)
- MOGAT2 (monoacylglycerol O-acyltransferase 2)
- MOGAT3 (monoacylglycerol O-acyltransferase 3)
- MYO9B (myosin IXB)
- PCYT1A (phosphate cytidylyltransferase 1A, choline)
- PGS1 (phosphatidylglycerophosphate synthase 1)
- PITPNM1 (phosphatidylinositol transfer protein membrane associated 1)
- PLCB1 (phospholipase C beta 1)
- PLCB2 (phospholipase C beta 2)
- PLCB3 (phospholipase C beta 3)
- PLCB4 (phospholipase C beta 4)
- PLCD1 (phospholipase C delta 1)
- PLCD3 (phospholipase C delta 3)
- PLCD4 (phospholipase C delta 4)
- PLCE1 (phospholipase C epsilon 1)
- PLCG1 (phospholipase C gamma 1)
- PLCG2 (phospholipase C gamma 2)
- PLCH1 (phospholipase C eta 1)
- PLCH2 (phospholipase C eta 2)
- PLCZ1 (phospholipase C zeta 1)
- PLEKHM1 (pleckstrin homology and RUN domain containing M1)
- PLEKHM3 (pleckstrin homology domain containing M3)
- PLPP1 (phospholipid phosphatase 1)
- PLPP2 (phospholipid phosphatase 2)
- PLPP3 (phospholipid phosphatase 3)
- PNLIP (pancreatic lipase)
- PNLIPRP1 (pancreatic lipase related protein 1)
- PNLIPRP2 (pancreatic lipase related protein 2 (gene/pseudogene))
- PNLIPRP3 (pancreatic lipase related protein 3)
- PNPLA2 (patatin like domain 2, triacylglycerol lipase)
- PNPLA3 (patatin like domain 3, 1-acylglycerol-3-phosphate O-acyltransferase)
- PNPLA4 (patatin like domain 4, phospholipase and triacylglycerol lipase)
- PRKCA (protein kinase C alpha)
- PRKCB (protein kinase C beta)
- PRKCD (protein kinase C delta)
- PRKCE (protein kinase C epsilon)
- PRKCG (protein kinase C gamma)
- PRKCH (protein kinase C eta)
- PRKCI (protein kinase C iota)
- PRKCQ (protein kinase C theta)
- PRKCZ (protein kinase C zeta)
- PRKD1 (protein kinase D1)
- PRKD2 (protein kinase D2)
- PRKD3 (protein kinase D3)
- RAF1 (Raf-1 proto-oncogene, serine/threonine kinase)
- RAPGEF2 (Rap guanine nucleotide exchange factor 2)
- RASGRP1 (RAS guanyl releasing protein 1)
- RASGRP2 (RAS guanyl releasing protein 2)
- RASGRP4 (RAS guanyl releasing protein 4)
- RASSF1 (Ras association domain family member 1)
- ROCK1 (Rho associated coiled-coil containing protein kinase 1)
- ROCK2 (Rho associated coiled-coil containing protein kinase 2)
- SGMS1 (sphingomyelin synthase 1)
- SGMS2 (sphingomyelin synthase 2)
- SLC27A1 (solute carrier family 27 member 1)
- STAC3 (SH3 and cysteine rich domain 3)
- TNS2 (tensin 2)
- TRPC3 (transient receptor potential cation channel subfamily C member 3)
- TRPC6 (transient receptor potential cation channel subfamily C member 6)
- TRPC7 (transient receptor potential cation channel subfamily C member 7)
- UNC13A (unc-13 homolog A)
- UNC13B (unc-13 homolog B)
- UNC13C (unc-13 homolog C)
- VAV2 (vav guanine nucleotide exchange factor 2)
- VAV3 (vav guanine nucleotide exchange factor 3)

Set: DG(22:1n9/0:0/22:5n3)
Link: http://www.hmdb.ca/metabolites/HMDB56265
